lrch1
Homo sapiens, Harmonizome dataset GeneRIF Biological Term Annotations

leucine-rich repeats and calponin homology (CH) domain containing 1. This gene encodes a protein with a leucine-rich repeat and a calponin homology domain. Polymorphism in this gene may be associated with susceptibililty to knee osteoarthritis. Alternative splicing results in multiple transcript variants encoding different isoforms. [provided by RefSeq, Mar 2010] (NCBI Entrez Gene Database, 23143)

Set type: biological term
Association: gene-biological term associations from literature-supported statements describing functions of genes
Measurement: association by literature curation

Genes (2):
- LRCH1 (leucine rich repeats and calponin homology domain containing 1)
- DIS3 (DIS3 exosome endoribonuclease and 3'-5' exoribonuclease)
